qc
Homo sapiens, Enrichr library Enrichr Users Contributed Lists 2020

Set type: gene lists contributed by users
Resource: https://maayanlab.cloud/Enrichr

Down-regulated or lower (795):
AMELY, PDLIM4, TSKS, KCNH6, HOXB6, IGHV3-66, TRPC3, DMP1, GAB1, GAS2, COQ8B, RARS2, SIGLEC5, CNTN5, CD36, THEMIS2, GH1, OMD, DRD2, GABRA5, CD200, SYT12, N4BP2L2, ABCB4, CCR10,
GCM1, GK2, OCM, UCN, IGHV3-23, CRTAM, ADAMTS5, FOLH1B, MAT2A, TRIM43B, HYAL3, NREP, PCOLCE, SSX9P, ATP12A, GPRC5B, VSIG4, NLGN3, MAP2K5, C1RL, GPR157, CHRNA1, SOX11, LIPE, LGR5,
TECPR2, PHF14, PPP3CB, ACSBG2, VWA5A, TRIM51G, ZCCHC24, GRB10, CX3CR1, HAS2, HLA-DQB2, MAP3K13, TP53TG5, ABI3BP, TNFRSF10B, MAGEA9, ACTN2, PHOX2A, MTAP, SNAPC5, SPATA31E1, BCO1, LRP6, IFI27, TRIM43,
HAS1, MAGEA11, SLC47A1, CNGA1, GIMAP1, MEFV, OR2W1, LATS1, APOA1, DNAH2, CELA2A, KLRC2, DMTN, FPGT-TNNI3K, IGHV3OR16-8, CD86, DUSP6, ITFG2, CACNB2, CDR1, RGS12, GRIK1, DDX3Y, DRP2, KAT6A,
THNSL1, KLRC4, IGFBP5, BORCS6, PDLIM5, SCG3, JMJD7-PLA2G4B, ICAM4, NPY6RP, KIR2DL4, ECM2, CFAP46, POPDC3, AFF2, HES2, SHOX2, IGHV3-64D, AASS, XCL1, ELOVL5, CHRM5, UTRN, SVIL, NOVA1, CTAGE9,
IGHV3-21, A2M, ESR1, TBL1Y, RRAD, NRSN2, NAB1, HRK, FGB, KIR2DL1, CEACAM21, IGHV3-43, ARHGAP33, IGHV3-20, CYP3A5, ZCCHC4, PDPN, GPR52, PRKCE, PCK1, GABBR2, GABRP, CAPN6, ADRB2, IGHV3-30,
SIX3, PYY3, GOSR1, FAM186A, HLA-DQB1, IFI44, ARVCF, SIGLEC14, USP46, TNNI3K, SSTR1, PLEKHM1, PNMA2, ANKMY1, PNLIP, ZNF426, ANK1, UNC5B, TIAM1, MVB12B, KIR2DP1, GRM1, PKNOX2, GLS, SLFN12,
TRIM49C, RAB40B, SPATA31F1, MED1, SLIT3, RSRP1, SLC47A2, ST8SIA3, PNOC, SLC24A1, TLE1, PTHLH, LGALS9C, CALCR, MUC3B, DOC2B, MAFK, MYH11, GYPA, GYS2, CLEC4A, UTS2, TSHR, AUTS2, ADRB1,
CSHL1, RFXAP, TCF3, CTAGE4, NPAS2, CELA2B, CDC73, CRY2, CASP1, LMO2, ATRNL1, KIR3DP1, TRIM34, CD1D, PDE1A, ZNF407, BUB1B-PAK6, IGHV3-30-5, FGD2, SPATA31A1, TRIM51, CUL3, OR2F2, TLX3, ELF5,
DSC3, BTC, ZHX3, MAGEA9B, KLHL22, RS1, F2R, CYP2C18, CTAGE15, VCAN, MGAM2, PAK2, SLC4A4, SCNN1B, PCNX1, ADAM28, ANK2, SPATA31A5, EPHX3, RPLP2, CSH2, ENPP2, HDAC11, NR2F2, ARHGAP24,
CSH1, TMEM245, SPATA31A6, LHX2, RAB11FIP3, TNS1, CYP2C19, CYP3A43, SORCS3, ZC3H15, BCL11A, CXCR6, APOOL, TBKBP1, TM4SF20, FBXO11, POU3F2, QSER1, N4BP3, DLGAP1, ITGA4, RAB22A, ACSL5, ZNF268, KLHL28,
CAPN9, RAB27B, CCL4L1, MTCL2, PVRIG, SERPINA10, SLC9A2, POSTN, MED24, SPATA31F2P, SLC19A1, MAFF, CDH16, KIF17, ZBTB43, CEBPD, SFI1, SFTPB, CTSZ, KCNE1, MSTN, BMP2, DENND3, TTC22, PDE4B,
ARHGEF12, SMARCA2, PITX1, SLC18A1, NDUFA5, TRIM15, TCF4, KIR2DS4, KCNAB1, ATXN3, SLC14A1, RBM12B, COL6A1, CARD14, TRMT44, NAT8, CALD1, RBM5, ORM2, TLR4, ANK3, ZSWIM8, L3MBTL1, TNFRSF25, CHRNE,
MYO10, ZNF334, FCER1A, CCL23, GPR4, AGMAT, DPT, PDZD2, COL4A4, RFPL4A, TNFRSF10D, FCN2, TLK1, CTAGE1, RSAD2, MAP4, PDGFB, LDHB, ANTXR1, MTTP, TRIM49D2, ADAM12, GYPE, KIR2DL5B, ATP9A,
DISC1, MYO9B, UBA6, DNAH3, SLC25A4, AMELX, CELF2, CCL15, TBL2, LEF1, ADAMTS2, ARMC8, ANKRD6, PCCA, GPM6B, PSPH, ENOX1, IGHV3-9, VIPR2, KIR2DL2, MAPRE3, ANKS1B, MTRF1, RNASE1, PTGER3,
OBSL1, TTLL5, TLR7, RUFY3, CFTR, PBRM1, TMEM100, MAGEA3, FSCN1, SYN3, ADIPOQ, IBSP, DLX5, PYY, GPR17, MLC1, CD74, ABLIM1, NDST1, MTBP, CFD, PTGER1, POU2F3, PRKD1, IL1A,
TMT1A, KHDRBS2, KIR3DL1, ZMYND10, BBS9, JAM3, P2RX2, KIR2DL5A, FCN1, CSGALNACT1, FAS, MUC3A, WASL, WNT5A, SNTB1, SLC2A14, ALDH7A1, SLC6A16, EEA1, BLNK, FOLH1, FGF18, TNFSF11, SLAMF8, TSSK2,
CD33, RFPL4AL1, SLC12A5, TNC, SLC17A7, RAPGEF4, ASB1, PTPRD, ORM1, XCL2, SOAT2, FBN2, HDAC9, TAAR5, COL1A2, SSX3, TNFRSF10C, PCSK5, BPNT1, IL1RN, S100A1, MMP24, NOX1, FETUB, GRIK5,
EGR2, RAB40AL, VAMP2, GABRB2, TRIM3, CACNB4, PCDH9, GRM8, RNLS, ZNF136, IL4, CNOT4, WNT2B, CYSLTR1, HPGD, TSPAN9, ROR1, SSX8P, MTRF1L, NLRP3, SEMG2, BEND5, GP5, VPREB3, KIR3DL3,
ATG16L1, SPON1, CLDN14, PRDM5, ACVR1B, IFI27L1, ELK3, SARM1, SCGB1A1, CCL4, AGTR1, TRIM49B, PAK6, PDE3B, YES1, QTMAN, ASAP3, LRRC8B, IGHV3-33, TFAP4, ATP2B3, DES, MAB21L2, ADH1C, MATN1,
SLC11A1, ABCA8, MBL2, NFX1, BUB1, KIF1A, PML, MS4A3, SLC13A3, PDS5A, LDB2, KIR2DS2, TAF6L, MTOR, SMAD1, KRT14, POU1F1, SPATA31C1, MIA2, RIF1, HTR2C, KIR2DS1, ZNF780A, TAT, TRPC1,
OR2F1, GATA1, WIPF1, RNF24, SPRY4, APBB1IP, WIPF2, LRCH4, MFAP3L, NF1, SSTR2, RAB40A, TRIM64, SPATA31A3, CASR, WNT1, FSCN3, TRIM64B, ARHGEF4, GNAL, SSX1, SNTG1, RALGAPA2, KSR1, LRRC36,
CHRNA4, GKN1, PRMT2, AKAP5, SIGLEC6, DOCK9, SPACA1, CXCL11, CPA3, IGHV3-74, FRY, NEFM, PPIA, DRC11, IGHM, DPYD, YOD1, USP49, IGHV3-13, CTIF, SSX2B, CCL4L2, MYO7A, GPR15, ZC3H7B,
TMEM255A, MAGEA4, RABGAP1L, DIO2, MYH13, KIR3DL2, IGHD, PON3, CPEB3, SLC2A3, ADH1A, BAZ2A, ZNF711, ST3GAL2, ZNF451, NELL2, BMP2K, UNC5C, B3GALT2, LMAN2, IGHV3-30-3, ITGA2B, VPS53, SLC35E1, ADH1B,
LAMA2, EFEMP2, PNLIPRP2, KIR2DL3, GOLGA1, EYA1, KLHL3, TRIM64C, NPPC, RFPL2, IGHV3-64, ADNP, CSN1S1, SSX5, POLQ, SEC24D, HNMT, LGALS9, CEP135, MGAT5, CYP2C9, NRG2, HNRNPH1, STK24, SPATA31A7,
ICOSLG, UCP3, ADCY6, CTTNBP2NL, N4BP2L1, KDM5B, LMNA, PRMT8, SPATA31C2, IL5RA, NSUN6, PLEK2, CCR3, LRCH1, LINC-PINT, CCR7, TMEM47, IL10RA, CPN2, RTEL1, SSX7, MEF2A, KLF8, TFPI, NAP1L4,
MEGF8, PTPRCAP, MAGEA10, DUOX1, GCM2, PNLIPRP1, FN1, OSM, AAK1, CDH8, PCDHGA10, PCDHGC3, PHF8, PLA2G4B, ADORA1, SEMG1, PARVA, NKX2-5, ASIC1, COL3A1, KANK3, SSX4B, SPIDR, RECQL5, EGR4,
SP2, BLZF1, CYLD, IFI27L2, TULP3, OCM2, PRKACA, FN3K, CA5B, ADAM20, GH2, SUPT20H, SPAG4, COL11A2, ULK4, PEX5, KLRB1, TRIM77, FOLR1, SLC38A4, ATP8B3, UBQLN4, WT1-AS, KRT16, LGALS9B,
ZNF484, HNF4A, SAMD4B, PARVB, MAGEA8, TG, ARHGAP6, NFAT5, SSX6P, GPR39, DMD, CTAGE8, SYNC, TINAGL1, NFKBIB, CHRM2, PLN, KIR2DS3, KIR2DS5, UBR2, CD244, KCNK2, CD247, MSX2, MAG,
TNFRSF10A, SOX15, ART3, DR1, MAGEA6, SEMA4G, AK5, HMGN5, CDK5R2, SELE, MAPK7, IGHV3OR16-10, SSX2, MYH1, LRP5, ADAM22, CTAGE6, RBM48, RFPL3, ESD, CDC14A, FBXO22, CD300C, FOXJ3, RFPL1,
RPE65, KLK1, MYRF, NRG1, EPHB6, CLTC, TRIM49, PGAP1, MSMB, ABCC3, RAG2, KCNJ16, CCL17, ADCY2, SLFN12L, XYLT1, IFT54, GYPB, HCN2, TRIM36, NCF2, SF1, SSX4, SEMA6A, RRBP1,
NRP1, CACNA1C, DCHS2, DSTYK, TBL1X, CDKL5, LEFTY1, CYP20A1, PPP4R3B, ADAM3A, SPO11, CFI, SIX1, KIR3DS1, TAF13, TRIM49D1, RASAL2, IL9R, EVA1B, IGHV3-53
